Organism: Mus musculus (genes given as human orthologs)
Source: Harmonizome dataset MPO Gene-Phenotype Associations
Set type: phenotype
Association: gene-phenotype associations from phenotyping studies of knockout mice
Measurement: association by various assays depending on phenotype

Genes (8):
SLAMF6, FCMR, PLAU, SYK, CD47, G6PC3, PGLYRP1, NCF1

Gene set: impaired granulocyte bactericidal activity
inability or reduced ability of neutrophils, eosinophils, or basophils to kill bacteria (Mammalian Phenotype Ontology, MP_0005074)
Link: http://www.informatics.jax.org/searches/Phat.cgi?id=MP:0005074
